adult DM1 lineage neuron
Drosophila melanogaster, Alliance of Genome Resources curated wild-type expression

Any neuron (FBbt:00005106) that is part of some adult (FBbt:00003004) and develops from some neuroblast DPMm1 (FBbt:00050018).

Identifier: FBbt:00050020
Synonyms: adult DM1 lineage neuron; adult DPMm1 lineage neuron
Parent terms: is a DPMm1 lineage neuron; is a adult CNS neuron; part of adult DM1 lineage clone
Child terms with annotated genes: adult fruitless pMP-a neuron (1)

Genes expressed here (1):
- sim (single-minded): (third instar larval stage, in situ reporter) PMID:21945234; (third instar larval stage, immunohistochemistry) PMID:21945234

Further genes annotated to more specific terms (1):
- fru (fruitless)
